# Humoral immune defect

Organism: Homo sapiens
Source: DisGeNET, all sources
Class: Disease or Syndrome

Score below 0.1, mostly text-mined (29):
BTK, CD19, IL10, NFKB2, RAG1, ABO, ARR3, CASR, MS4A1, CD40, CD40LG, CCR7, CXADR, DNMT3B, MECOM, GPT, IDS, JAK3, PRKAR1A, SPG7, NR1I3, TRIM13, PIBF1, TNFRSF13B, TRNT1,
KRT20, LRRC8A, FNIP1, CXADRP1

UMLS: C0522274
